TfIIA-S (Transcription-factor-IIA-S)
Drosophila melanogaster, TransmiR v3, ChIP-seq

Level 1: binding at a predicted promoter (134):
dme-mir-4949, dme-mir-13b-2, dme-mir-278, dme-mir-2283, dme-mir-4975, dme-mir-2491, dme-mir-3641, dme-mir-8, dme-mir-2282, dme-mir-33, dme-mir-970, dme-mir-4956, dme-mir-4960, dme-mir-317, dme-mir-1005, dme-mir-4980, dme-mir-998, dme-mir-4954, dme-mir-4913, dme-mir-310, dme-mir-4978, dme-mir-4958, dme-mir-4943, dme-mir-982, dme-mir-4964,
dme-mir-12, dme-mir-4948, dme-mir-11, dme-mir-1003, dme-mir-2b-2, dme-mir-9379, dme-mir-980, dme-mir-4968, dme-mir-9384, dme-mir-4974, dme-mir-1012, dme-mir-2a-1, dme-mir-305, dme-mir-4965, dme-mir-2a-2, dme-mir-100, dme-mir-190, dme-mir-995, dme-let-7, dme-mir-996, dme-mir-4955, dme-mir-999, dme-mir-277, dme-mir-2498, dme-mir-9388,
dme-mir-276a, dme-mir-14, dme-mir-966, dme-mir-311, dme-mir-281-2, dme-mir-997, dme-mir-4977, dme-mir-4942, dme-mir-279, dme-mir-281-1, dme-mir-4972, dme-mir-318, dme-mir-4967, dme-mir-9372, dme-mir-4951, dme-mir-92a, dme-mir-4957, dme-mir-1015, dme-mir-11182, dme-mir-992, dme-mir-2500, dme-mir-312, dme-mir-307a, dme-mir-4984, dme-mir-4985,
dme-mir-2b-1, dme-mir-9374, dme-mir-9382, dme-mir-988, dme-mir-308, dme-mir-967, dme-mir-184, dme-mir-1016, dme-mir-306, dme-mir-2492, dme-mir-9371, dme-mir-9377, dme-mir-9b, dme-mir-2501, dme-mir-34, dme-mir-1006, dme-mir-375, dme-mir-994, dme-mir-4987, dme-mir-313, dme-mir-3644, dme-mir-79, dme-mir-4944, dme-mir-10404, dme-mir-315,
dme-mir-9380, dme-mir-4912, dme-mir-9373, dme-mir-283, dme-mir-4962, dme-mir-4953, dme-mir-92b, dme-mir-4981, dme-mir-2281, dme-mir-4940, dme-mir-303, dme-mir-986, dme-mir-193, dme-mir-3645, dme-mir-1010, dme-mir-275, dme-mir-iab-4, dme-mir-125, dme-mir-7, dme-mir-4971, dme-bantam, dme-mir-2493, dme-mir-991, dme-mir-4969, dme-mir-965,
dme-mir-929, dme-mir-3643, dme-mir-4914, dme-mir-1013, dme-mir-9c, dme-mir-2489, dme-mir-282, dme-mir-304, dme-mir-3642
